Set: mitotic spindle defective early emb WBPhenotype:0001102
Species: Caenorhabditis elegans
Database: WormEnrichr library Phenotypes WormBase 2018
Set type: genes associated with a phenotype

Genes (82):
air-2 ama-1 apr-1 bir-1 bmk-1 cal-6 car-1 cdc-48.3 cgh-1 cls-2 cmd-1 dhc-1 dnc-1 dnc-2 dnj-12 drsh-1 dsh-1 dyrb-1 emb-27 epg-2 F26E4.2 fzy-1 goa-1 gpa-16 gpr-1
gpr-2 gsk-3 H04D03.6 hcp-1 hcp-2 hcp-4 ify-1 ima-2 imb-1 kbp-1 kbp-2 kin-19 klp-19 lat-1 let-92 lin-5 lis-1 lit-1 lpin-1 mbk-2 mel-28 mig-5 mis-12 mom-5 nex-2
npp-9 paa-1 pop-1 pph-4.1 pry-1 ran-1 ran-2 ran-3 ric-8 rsa-2 sas-5 sas-6 spd-1 spd-2 spd-5 src-1 such-1 sur-6 tac-1 tba-1 tba-2 tbb-1 tbb-2 tbg-1 tpxl-1
tra-1 wrm-1 Y41C4A.7 Y48G8AL.15 Y53F4B.40 Y65B4BL.6 zyg-9
